# Microtubule Cytoskeleton Organization Involved in Mitosis (GO:1902850)

Organism: Homo sapiens
Source: Enrichr library GO Biological Process 2026
Set type: genes annotated to a Gene Ontology biological process
Resource: http://www.geneontology.org/

Genes (64):
AURKA AURKB AURKC BCCIP BIRC5 CCDC66 CCNB1 CDK1 CENPE CENPH CEP126 CFAP100 CKAP5 CLASP1 CLASP2 CLTA CLTB CLTC DCTN2 DCTN6 DLGAP5 DYNC1H1 EFHC1 EML1 ESPL1
FAM110A GPSM2 ILK INTS13 KIF11 KIF2A KIF3B KIF4A KIF4B KPNB1 MAP1S MAP4 NDC80 NEK6 NUDC NUF2 NUSAP1 PCNT PLK1 PLK2 PLK3 PLK5 PTPA RAN RCC1
RMDN1 SBDS SETD2 SPC25 STIL STMN1 SUN2 TACC3 TBCE TNKS TTK TUBG1 TUBG2 WDR62
